microRNA set: Hunk
Species: Mus musculus
Database: miEAA, miRTarBase mature

microRNAs (1):
- mmu-miR-340-5p
